regulation of miRNA-mediated gene silencing
Bos taurus, Gene Ontology annotations

A process that modulates the rate, frequency, or extent of the downregulation of gene expression through the action of microRNAs (miRNAs).

Identifier: GO:0060964
Synonyms: regulation of gene silencing by microRNA; regulation of gene silencing by miRNA
Parent terms: is a regulation of post-transcriptional gene silencing by regulatory ncRNA
Regulates: regulates miRNA-mediated post-transcriptional gene silencing
Child terms with annotated genes: negative regulation of miRNA-mediated gene silencing (10); positive regulation of miRNA-mediated gene silencing (9)
Aspect: biological process
Evidence codes: IEA electronic annotation

Genes annotated directly: involved in, IEA (4):
LOC132343974 LIN28A LIN28B MAEL

Further genes annotated to more specific terms (19):
TGFB1 ELAVL1 BMP4 G3MXN8 E1BJ20 ZFP36 TIAL1 ZC3H10 PUM1 TENT2 STAT3 BCDIN3D PUM2 TRUB1 DND1 LOC132343864 DGCR8 ELOC FXR1
